Organism: Candida dubliniensis CD36
Source: Gene Ontology annotations
Aspect: biological process
Evidence codes: IEA electronic annotation

Genes annotated directly: acts upstream of or within, IEA (8):
CD36_05340 CD36_43590 CD36_44840 CD36_86410 GSP1 NUP49 SMP2 YRB1

Further genes annotated to more specific terms (16):
- CD36_02090 (karyopherin beta)
- CD36_11160 (uncharacterized protein)
- CD36_16100 (linker nucleoporin)
- CD36_33920 (uncharacterized protein)
- CD36_50180 (karyopherin alpha)
- CD36_51440 (uncharacterized protein)
- CD36_54230 (uncharacterized protein)
- CD36_84550 (RNA-binding protein)
- CD36_86980 (uncharacterized protein)
- ELF1 (Elf1p)
- GCR3 (Gcr3p)
- GLE2 (RNA export factor)
- KAP120 (Kap120p)
- MLP1 (Mlp1p)
- NUP188 (Nup188p)
- NUP84 (Nup84p)

GO term: nucleocytoplasmic transport
The directed movement of molecules between the nucleus and the cytoplasm.
Identifier: GO:0006913
Parent terms: is a nuclear transport
Child terms with annotated genes: nuclear export (13); import into nucleus (3)
